mitochondrial small ribosomal subunit assembly
Canis lupus familiaris, Gene Ontology annotations

The aggregation, arrangement and bonding together of a set of components to form a mitochondrial small ribosomal subunit.

Identifier: GO:0180026
Parent terms: is a ribosomal small subunit assembly; part of mitochondrial ribosome assembly
Aspect: biological process
Evidence codes: IBA biological aspect of ancestor; IEA electronic annotation

Genes annotated directly (1):
- NOA1 (nitric oxide associated 1): involved in, IBA; IEA

Genes annotated directly: involved in, IEA (5):
ERAL1 MCAT METTL17 RBFA TFB1M
